# RAP2.9 binding targets

Organism: Arabidopsis thaliana
Source: Plant Cistrome DAP-seq (O'Malley et al. 2016)
Assay: DAP-seq on PCR-amplified, unmethylated leaf genomic DNA
Peaks: 258
Target rule: peak summit from 1,000 bp upstream to 200 bp downstream of the gene start

Genes with a peak near their start (75):
EMB3135, AT2G38870, RWA2, AT4G38260, AT3G60805, AT2G01023, AT4G38250, CGL1, AT5G02450, AT3G13840, AT5G07960, GH9B8, AT3G48600, AT2G01021, AT5G54210, TLP-3, AT1G66235, AT5G03030, AT1G48590, OEP16-1, NodGS, PGL2, AT1G77680, AXS2, ROC2,
AT4G01400, AT5G01970, GAUT15, AT2G10602, AT3G45965, ABCG5, LRS1, AT3G48460, ARAD2, PME38, XIB, AT1G09220, AT4G31441, PUB45, OVA5, AT3G13500, AT3G25060, AT3G10980, EYE, AT2G16990, NHL1, AT1G36095, SSR16, AT1G50270, AT4G01410,
AT3G60810, AT1G25320, AT3G53170, AT1G53070, XT2, AT5G65860, AT2G01020, AT5G03640, AT5G58100, PERK4, PAPS3, AT1G09820, AT5G39940, AT4G10130, ADK1, BSK7, CCD7, AT2G08986, AT4G10140, BSK9, PYL7, AT4G10270, AT2G01010, AT4G12090, AT2G40400

Family: AP2EREBP
Product: uncharacterized protein
GEO sample: GSM1925075
